Organism: Homo sapiens
Source: Harmonizome dataset Rummagene Transcription Factor Associations 2026
Set type: transcription factor
Association: gene-transcription factor associations from automated text-mining of biomedical literature
Measurement: association by text-mining

Genes (50):
KMO, CDH13, RNF2, CSN2, BAG1, PAX4, GDF15, SLC27A1, ANGPTL8, RHNO1, ACTB, MGMT, CALR, ACER2, EEA1, CASP8, ABCC1, H2AC6, G6PC2, ECE1, BOK, ATF7, HMOX2, DLK1, BATF3,
GLP1R, CHRNB2, CXXC1, SLC48A1, SETD7, SREBF2, UBE2I, ELOVL3, COP1, PNMT, HEBP2, CYP2C8, PSMD8, CPS1, STXBP1, LGR4, COX11, RPL4, GALNS, PAX6, MAP2K3, SLC22A1, RAB27A, NFE2L1, ADCY5

Set: PMC11236317-aging-16-205930-s001.pdf-1-TBXT_TBXT
Study: PMC11236317
